Epididymitis
Homo sapiens, DisGeNET, all sources

UMLS: C0014534
Class: Disease or Syndrome

Score 0.1 to 0.3 (5):
TNF, IL1B, IL6, BTK, UNG

Score below 0.1, mostly text-mined (3):
LEP, MYD88, PAX8
